Organism: Homo sapiens
Source: DisGeNET, all sources
Class: Disease or Syndrome

Score 0.1 to 0.3 (3):
- TNFRSF11B (TNF receptor superfamily member 11b)
- PDGFB (platelet derived growth factor subunit B)
- CX3CL1 (C-X3-C motif chemokine ligand 1)

Score below 0.1, mostly text-mined (12):
- CD14 (CD14 molecule)
- PECAM1 (platelet and endothelial cell adhesion molecule 1)
- CTSK (cathepsin K)
- IL1B (interleukin 1 beta)
- IL6 (interleukin 6)
- MMP2 (matrix metallopeptidase 2)
- MMP3 (matrix metallopeptidase 3)
- CCL4 (C-C motif chemokine ligand 4)
- TGFB1 (transforming growth factor beta 1)
- IL17D (interleukin 17D)
- MYDGF (myeloid derived growth factor)
- IL27 (interleukin 27)

Disease: Periapical Diseases
UMLS: C0031028
